Organism: Drosophila melanogaster
Source: FlyEnrichr library GO Molecular Function 2018
Set type: genes annotated to a Gene Ontology molecular function

Genes (15):
Prp39, Sxl, Prp8, LS2, tra2, snRNP-U1-C, CG3294, CG14641, Slbp, U2af50, Slu7, U2af38, Ythdf, Ythdc1, tra

Gene set: pre-mRNA binding (GO:0036002)
